Organism: Mus musculus
Source: miEAA, miRPathDB GO Biological process mature

microRNAs (3):
mmu-miR-1949, mmu-miR-142a-5p, mmu-miR-125b-2-3p

microRNA set: chemotaxis
